Corticosteroid 11-beta-dehydrogenase 2 (HSD11B2)
Therapeutic Target Database, clinical trial target

Gene: HSD11B2
Synonyms: NAD-dependent 11-beta-hydroxysteroid dehydrogenase; HSD11B2; 11-beta-hydroxysteroid dehydrogenase type 2; 11-beta-HSD2; 11-DH2; 11 beta-hydroxysteroid dehydrogenase type 2; 11 beta-HSD2
Class: Short-chain dehydrogenases reductase
EC number: EC 1.1.1.-
Function: Catalyzes the conversion of cortisol to the inactive metabolite cortisone. modulates intracellular glucocorticoid levels, thus protecting the nonselective mineralocorticoid receptor from occupation by glucocorticoids.

Drugs by highest clinical status
Phase 2: RG-7234 (inhibitor)
Investigative: Ganoderic acid A (inhibitor); 3-acetyl-11-keto-beta-boswellic acid (inhibitor); 11-keto-beta-boswellicacid (inhibitor); [(125)I] RB129 (inhibitor)
